Organism: Danio rerio
Source: Gene Ontology annotations
Aspect: biological process
Evidence codes: IBA biological aspect of ancestor

Genes annotated directly: involved in, IBA (4):
gltpd2b, gltpd2a, cptp, gltpa

Further genes annotated to more specific terms (3):
- cert1a
- cert1b
- plekha8 (pleckstrin homology domain containing A8)

GO term: ceramide transport
The directed movement of ceramides into, out of or within a cell, or between cells, by means of some agent such as a transporter or pore. Ceramides are a class of lipid composed of sphingosine linked to a fatty acid.
Identifier: GO:0035627
Parent terms: is a lipid transport; is a nitrogen compound transport
Child terms with annotated genes: ER to Golgi ceramide transport (3); ceramide 1-phosphate transport (6)
